# combined D-2- and L-2-hydroxyglutaric aciduria

Organism: Xenopus laevis
Source: Alliance of Genome Resources disease annotations
Evidence codes: IEA electronic annotation

A 2-hydroxyglutaric aciduria characterized by neonatal-onset encephalopathy with severe hypotonia, intractable seizures, respiratory distress, and lack of psychomotor development resulting in early death that has material basis in homozygous or compound heterozygous mutation in the SLC25A1 gene on chromosome 22q11.21.

Associated genes (2):
- slc25a1.L (solute carrier family 25 member 1 L homeolog): implicated via orthology, IEA based on SLC25A1 (Hsa)
- slc25a1.S (solute carrier family 25 member 1 S homeolog): implicated via orthology, IEA based on SLC25A1 (Hsa)

Identifier: DOID:0111619
Synonyms: combined D-2-hydroxyglutaric acidemia and L-2-hydroxyglutaric acidemia; combined D-2-hydroxyglutaric aciduria and L-2-hydroxyglutaric aciduria; combined D,L-2-hydroxyglutaric aciduria; D2L2AD; D,L-2-HGA; D,L-2-hydroxyglutaric acidemia
Parent terms: is a 2-hydroxyglutaric aciduria; is a autosomal recessive disease
